Gene set: NCI-H1355
Species: Homo sapiens
Database: Harmonizome dataset COSMIC Cell Line Gene CNV Profiles
Set type: cell line
Association: gene-cell line associations by copy number variation of gene across cell lines
Measurement: copy number variation by microarray

High copy number (15):
YAF2, PPHLN1, ZCRB1, PRICKLE1, PDE4D, GXYLT1, DBX2, RACGAP1P1, PDZRN4, LRRK2, NELL2, CNTN1, MUC19, GOLPH3, PDZD2

Low copy number (17):
GJB2, GJB6, CRYL1, TPTE2, PCDHA9, TUBA3C, RNU6-52P, LINC00442, LINC00421, ZMYM5, MPHOSPH8, GJA3, ANKRD20A9P, ANKRD26P3, LINC00417, ZMYM2, PSPC1
